adult Ms cell of hypocerebral ganglion
Drosophila melanogaster, Alliance of Genome Resources curated wild-type expression

Myosuppressin-expressing neuron with its cell body in the hypocerebral ganglion (Hadjieconomou et al., 2020). There are approximately 5 of these cells per organism, with different subsets projecting to the crop and projecting locally (Hadjieconomou et al., 2020).

Identifier: FBbt:00058025
Synonyms: adult DMS cell of hypocerebral ganglion
Parent terms: is a adult neurosecretory neuron; is a Ms neuron; is a adult peptidergic neuron; is a adult CNS neuron

Genes expressed here (2):
- Gr28b (Gustatory receptor 28b): (adult stage, in situ reporter) PMID:33116314
- Ms (Myosuppressin): (adult stage, in situ reporter) PMID:33116314
